Lassa fever
Rattus norvegicus, Rat Genome Database disease ontology annotations

A viral infectious disease that results in infection, has material basis in Lassa virus (Mammarenavirus lassaense), which is transmitted by multimammate rat of the genus Mastomys. The infection has symptom fever, has symptom retrosternal pain, has symptom sore throat, has symptom back pain, has symptom cough, has symptom abdominal pain, has symptom vomiting, has symptom diarrhea, has symptom conjunctivitis, has symptom facial swelling, has symptom proteinuria (protein in the urine), and has symptom mucosal bleeding.

Identifier: DOID:9537
Parent terms: is a Arenaviridae infectious disease; is a Viral Hemorrhagic Fevers
Evidence codes: ISO sequence orthology

Genes annotated directly (1):
- Dag1 (dystroglycan 1): ISO from CTD PMID:17287727
